Organism: Danio rerio
Source: FishEnrichr library GO Biological Process 2018
Set type: genes annotated to a Gene Ontology biological process

Genes (19):
- slc30a1a (solute carrier family 30 member 1a)
- slc30a2 (solute carrier family 30 member 2)
- slc30a4 (solute carrier family 30 member 4)
- slc30a5 (solute carrier family 30 member 5)
- slc30a6 (solute carrier family 30 member 6)
- slc30a7 (solute carrier family 30 member 7)
- slc30a8 (solute carrier family 30 member 8)
- slc30a9 (solute carrier family 30 member 9)
- slc39a1 (solute carrier family 39 member 1)
- slc39a10 (solute carrier family 39 member 10)
- slc39a11 (solute carrier family 39, member 11)
- slc39a13 (solute carrier family 39 member 13)
- slc39a14 (solute carrier family 39 member 14)
- slc39a3 (solute carrier family 39 member 3)
- slc39a4 (solute carrier family 39 member 4)
- slc39a6 (solute carrier family 39 member 6)
- slc39a7 (solute carrier family 39 member 7)
- slc39a8 (solute carrier family 39 member 8)
- slc39a9 (solute carrier family 39 member 9)

Set: zinc II ion transport (GO:0006829)
